Organism: Mus musculus
Source: Gene Ontology annotations
Aspect: biological process
Evidence codes: IBA biological aspect of ancestor; IDA direct assay; IEA electronic annotation; IMP mutant phenotype; ISO sequence orthology; ISS sequence or structural similarity

Genes annotated directly (16):
- Akt1 (Akt serine/threonine kinase 1): acts upstream of, ISO
- Ankrd17 (ankyrin repeat domain 17): involved in, ISS; ISO
- Anxa1 (annexin A1): acts upstream of or within, IMP PMID:12553880
- Ccnd2 (cyclin D2): involved in, IBA; IEA; ISO
- Cul4a (cullin 4A): acts upstream of or within, IMP PMID:19056892 | involved in, IEA
- Cul4b (cullin 4B): acts upstream of or within, IMP PMID:19056892 | involved in, IEA
- Ddx3x (DEAD box helicase 3, X-linked): involved in, ISS; ISO
- Egfr (epidermal growth factor receptor): acts upstream of, ISO
- Larp7 (La ribonucleoprotein 7, transcriptional regulator): acts upstream of or within, IMP PMID:23154982
- Mepce (methylphosphate capping enzyme): acts upstream of or within, IMP PMID:23154982
- Plcb1 (phospholipase C, beta 1): involved in, IDA PMID:10913438
- Plrg1 (pleiotropic regulator 1): acts upstream of or within, IMP PMID:19307306
- Rdx (radixin): involved in, IMP (results in division of thyroid follicular cell; happens during cellular response to thyroid hormone stimulus) PMID:21047789; ISO
- Rgcc (regulator of cell cycle): involved in, IBA; IEA; ISO
- Tfdp1 (transcription factor Dp 1): involved in, IEA
- Ube2e2 (ubiquitin-conjugating enzyme E2E 2): acts upstream of or within, ISO

Genes annotated directly: involved in, ISO (7):
Rptor, Crebbp, Stil, Apex1, Eif4g1, Pim1, Anp32b

Genes annotated directly: involved in, IEA; ISO (9):
- Adam17 (a disintegrin and metallopeptidase domain 17)
- Adamts1 (ADAM metallopeptidase with thrombospondin type 1 motif 1)
- Cpap (centrosome assembly and centriole elongation protein)
- Fgf10 (fibroblast growth factor 10)
- Kmt2e (lysine (K)-specific methyltransferase 2E)
- Rrm1 (ribonucleotide reductase M1)
- Rrm2 (ribonucleotide reductase M2)
- Sass6 (SAS-6 centriolar assembly protein)
- Stox1 (storkhead box 1)

Genes annotated directly: involved in, ISO; IEA (4):
Kcna5, Cyp1a1, Ddr2, Tert

Genes annotated directly: involved in, IBA (4):
- Ccnd1 (cyclin D1)
- Ccnd3 (cyclin D3)
- Ccne1 (cyclin E1)
- Ccne2 (cyclin E2)

Genes annotated directly: involved in, ISS; IEA; ISO (5):
- Aif1 (allograft inflammatory factor 1)
- Cpsf3 (cleavage and polyadenylation specificity factor 3)
- Lsm10 (U7 snRNP-specific Sm-like protein LSM10)
- Lsm11 (U7 snRNP-specific Sm-like protein LSM11)
- Mblac1 (metallo-beta-lactamase domain containing 1)

Further genes annotated to more specific terms (3):
- Dbf4 (DBF4 zinc finger)
- Mdm2 (MDM2 proto-oncogene)
- Mtbp (MDM2 binding protein)

GO term: positive regulation of G1/S transition of mitotic cell cycle
Any signaling pathway that increases or activates a cell cycle cyclin-dependent protein kinase to modulate the switch from G1 phase to S phase of the mitotic cell cycle.
Identifier: GO:1900087
Synonyms: up regulation of G1/S transition of mitotic cell cycle; up-regulation of G1/S transition of mitotic cell cycle; upregulation of G1/S transition of mitotic cell cycle
Parent terms: is a positive regulation of mitotic cell cycle phase transition; is a positive regulation of cell cycle G1/S phase transition; is a regulation of G1/S transition of mitotic cell cycle
Regulates: positively regulates G1/S transition of mitotic cell cycle
Child terms with annotated genes: traversing start control point of mitotic cell cycle (3)
